# E2F4 (E2F transcription factor 4) (part 4 of 5)

Organism: Homo sapiens
Source: GTRD 20.06
Method: at least one ChIP-seq meta-cluster of the factor in the promoter, -1000 to +100 bp from the transcription start site

Bound genes, continued:
MIR5696, MIR574, MIR6068, MIR6090, MIR6126, MIR6131, MIR638, MIR6750, MIR6769B, MIR6781, MIR6807, MIR6832, MIR6853, MIR6892, MIR7-3, MIR7-3HG, MIR7155, MIR762HG, MIR7845, MIR7974, MIR9-1HG, MIR9-3HG, MIR924HG, MIR933, MIRLET7I,
MIRLET7IHG, MIS12, MIS18A, MIS18BP1, MISFA, MISO1, MISP3, MITD1, MITF, MIX23, MKI67, MKKS, MKLN1, MKLN1-AS, MKNK1, MKNK2, MKRN1, MKRN2, MKRN3, MKS1, MLEC, MLF1, MLF1-DT, MLF2, MLH1,
MLH3, MLKL, MLLT1, MLLT10, MLLT3, MLLT6, MLPH, MLST8, MLX, MLXIP, MLXIPL, MLYCD, MMAB, MMACHC, MMADHC, MMD, MMP11, MMP15, MMP17, MMS19, MMS22L, MMUT, MNAT1, MND1, MNMIP1,
MNS1, MNT, MNX1, MOAP1, MOB1A, MOB1B, MOB3A, MOB3C, MOB4, MOCOS, MOCS1, MOCS2, MOCS2-DT, MOCS3, MOGS, MOK, MON1A, MON1B, MON2, MORC2, MORC3, MORC4, MORF4L1, MORF4L2, MORN1,
MORN2, MORN3, MORN4, MORN5, MOSPD2, MOV10L1, MPC1, MPC2, MPDU1, MPDU1-AS1, MPDZ, MPG, MPHOSPH10, MPHOSPH6, MPHOSPH8, MPHOSPH9, MPI, MPIG6B, MPLKIP, MPND, MPO, MPP1, MPP2, MPP3, MPPE1,
MPRIP, MPST, MPV17L2, MPZL2, MRAP2, MRAS, MRE11, MRFAP1, MRFAP1L1, MRFAP1L2, MRGBP, MRGPRG-AS1, MRM1, MRM2, MRM3, MRNIP, MRNIP-DT, MROH1, MROH6, MROH8, MRPL1, MRPL10, MRPL11, MRPL12, MRPL13,
MRPL14, MRPL15, MRPL16, MRPL17, MRPL18, MRPL19, MRPL2, MRPL20, MRPL20-AS1, MRPL21, MRPL22, MRPL24, MRPL27, MRPL28, MRPL3, MRPL30, MRPL32, MRPL33, MRPL34, MRPL35, MRPL36, MRPL37, MRPL38, MRPL39, MRPL4,
MRPL40, MRPL42, MRPL43, MRPL44, MRPL45, MRPL46, MRPL48, MRPL49, MRPL50, MRPL51, MRPL52, MRPL53, MRPL54, MRPL55, MRPL57, MRPL58, MRPL9, MRPS10, MRPS11, MRPS12, MRPS14, MRPS15, MRPS16, MRPS17, MRPS18A,
MRPS18B, MRPS18C, MRPS2, MRPS21, MRPS22, MRPS23, MRPS24, MRPS25, MRPS26, MRPS27, MRPS30, MRPS30-DT, MRPS31, MRPS31P5, MRPS33, MRPS34, MRPS35, MRPS5, MRPS6, MRPS9, MRRF, MRS2, MRTFA, MRTFB, MRTO4,
MSANTD3, MSANTD4, MSH2, MSH3, MSH4, MSH5, MSH5-SAPCD1, MSH6, MSI2, MSL1, MSL2, MSL3, MSL3P1, MSMO1, MSMP, MSN, MSRB1, MST1, MST1R, MSTO1, MSX1, MT1X, MT2A, MTA1, MTA1-DT,
MTA2, MTA3, MTAP, MTBP, MTCH2, MTCL1, MTCO1P3, MTCO3P12, MTCP1, MTCYBP18, MTDH, MTERF1, MTERF2, MTERF3, MTERF4, MTF1, MTF2, MTFP1, MTFR1, MTFR1L, MTFR2, MTG1, MTG2, MTHFD1, MTHFD1L,
MTHFD2, MTHFD2L, MTHFR, MTHFS, MTHFSD, MTIF2, MTLN, MTM1, MTMR10, MTMR11, MTMR12, MTMR14, MTMR2, MTMR3, MTMR4, MTMR8, MTMR9, MTMR9LP, MTNAP1, MTND5P11, MTND6P4, MTO1, MTOR, MTPAP, MTPN,
MTR, MTRES1, MTREX, MTRF1, MTRF1L, MTRFR, MTRR, MTSS1, MTSS2, MTTP, MTURN, MTUS2, MTX1, MTX2, MUC1, MUC12, MUC12-AS1, MUL1, MUS81, MUTYH, MVB12A, MVD, MVK, MXD1, MXD3,
MXD4, MXI1, MXRA8, MYADM, MYB, MYBBP1A, MYBL1, MYBL2, MYC, MYCBP, MYCBP2, MYCBP2-AS1, MYD88, MYDGF, MYEF2, MYEOV, MYH10, MYH13, MYH14, MYH7B, MYH9, MYH9-DT, MYL11, MYL12-AS1, MYL12A,
MYL12B, MYL4, MYL5, MYL6, MYL6B, MYL6B-AS1, MYL9, MYLIP, MYLK, MYNN, MYO10, MYO15A, MYO15B, MYO18A, MYO18B, MYO19, MYO1C, MYO1D, MYO1F, MYO1H, MYO5A, MYO5C, MYO6, MYO9A, MYO9B,
MYOM1, MYORG, MYPOP, MYRF, MYRIP, MYSM1, MZF1, MZT1, MZT2A, MZT2B, N4BP1, N4BP2, N4BP2L2, N4BP3, NAA10, NAA11, NAA15, NAA16, NAA20, NAA25, NAA30, NAA35, NAA38, NAA40, NAA50,
NAA50P2, NAA60, NAA80, NAAA, NAALADL2, NAB1, NAB2, NABP1, NABP2, NACA, NACA4P, NACC1, NADK, NADK2, NADSYN1, NAE1, NAF1, NAGA, NAGK, NAGPA, NAIF1, NALF1, NAMPT, NAMPT-AS1, NANOS1,
NANOS3, NANP, NANS, NAP1L1, NAP1L4, NAP1L5, NAPA, NAPB, NAPEPLD, NAPG, NAPRT, NARF, NARF-AS2, NARS1, NARS2, NASP, NAT10, NAT9, NATD1, NAV2, NAXD, NAXD-AS1, NAXE, NBAS, NBEAL1,
NBEAL2, NBN, NBPF1, NBPF11, NBPF12, NBPF25P, NBPF3, NBR1, NBR2, NCALD, NCAM2, NCAPD2, NCAPD3, NCAPG, NCAPG2, NCAPH, NCAPH2, NCBP1, NCBP2, NCBP2AS2, NCBP3, NCEH1, NCK1, NCK1-DT, NCK2,
NCKAP1, NCKAP1L, NCKAP5L, NCKIPSD, NCLN, NCOA1, NCOA2, NCOA3, NCOA4, NCOA5, NCOA6, NCOA7, NCOR1, NCOR2, NCR3LG1, NCSTN, NDC1, NDC80, NDE1, NDEL1, NDFIP1, NDFIP2, NDFIP2-AS1, NDOR1, NDRG1,
NDRG2, NDRG4, NDST1, NDST2, NDUFA10, NDUFA11, NDUFA12, NDUFA13, NDUFA2, NDUFA3, NDUFA5, NDUFA6, NDUFA6-DT, NDUFA7, NDUFA8, NDUFA9, NDUFAB1, NDUFAF1, NDUFAF2, NDUFAF3, NDUFAF4, NDUFAF5, NDUFAF6, NDUFAF7, NDUFAF8,
NDUFB1, NDUFB10, NDUFB11, NDUFB2, NDUFB3, NDUFB4, NDUFB6, NDUFB7, NDUFB9, NDUFC1, NDUFC2, NDUFC2-KCTD14, NDUFS1, NDUFS2, NDUFS3, NDUFS5, NDUFS6, NDUFS7, NDUFS8, NDUFV1, NDUFV1-DT, NDUFV2, NDUFV2-AS1, NDUFV3, NEAT1,
NECAB2, NECAB3, NECAP1, NECAP2, NECTIN1, NEDD1, NEDD4, NEDD4L, NEDD8, NEDD8-MDP1, NEDD9, NEIL2, NEIL3, NEK1, NEK10, NEK11, NEK2, NEK2-DT, NEK3, NEK4, NEK5, NEK6, NEK8, NEK9, NELFA,
NELFB, NELFCD, NELFE, NEMP1, NEMP2, NEMP2-DT, NENF, NEPRO-AS1, NES, NET1, NEU1, NEU3, NEURL1B, NEURL2, NEURL3, NEURL4, NF1, NF2, NFASC, NFAT5, NFATC2IP, NFATC3, NFE2, NFE2L1, NFE2L1-DT,
NFE2L2, NFE4, NFIA, NFIA-AS1, NFIB, NFIC, NFIL3, NFIX, NFKB1, NFKB2, NFKBIA, NFKBIB, NFKBID, NFKBIE, NFKBIL1, NFKBIZ, NFRKB, NFS1, NFU1, NFX1, NFXL1, NFYA, NFYB, NFYC, NGDN,
NGFR, NGLY1, NGRN, NHERF1, NHLRC2, NHLRC3, NHP2, NHSL3, NIBAN1, NIBAN3, NICN1, NICOL1, NID1, NIF3L1, NIFK, NIFK-AS1, NIN, NINJ1, NINJ2-AS1, NIP7, NIPA1, NIPA2, NIPAL1, NIPAL3, NIPBL,
NIPSNAP1, NIPSNAP2, NIPSNAP3B, NISCH, NIT2, NKAIN1, NKAIN4, NKAP, NKAPP1, NKILA, NKIRAS1, NKIRAS2, NKPD1, NKRF, NKTR, NKX3-2, NLE1, NLGN2, NLK, NLRP14, NLRP3, NLRP7, NMD3, NME1, NME1-NME2,
NME2, NME4, NME6, NME7, NMNAT1, NMNAT3, NMRAL1, NMRK1, NMRK2, NMT1, NMU, NMUR1, NNT, NOA1, NOAZFP, NOB1, NOC2L, NOC2LP1, NOC3L, NOC4L, NOCT, NOD1, NOL10, NOL11, NOL12,
NOL3, NOL4L, NOL6, NOL7, NOL8, NOL9, NOLC1, NOM1, NONO, NOP10, NOP14, NOP16, NOP2, NOP35P1, NOP53, NOP56, NOP58, NOP9, NOPCHAP1, NORAD, NOS1AP, NOS3, NOSIP, NOTCH3, NOTUM,
NOX5, NOXA1, NOXO1, NPAS1, NPAT, NPB, NPC1, NPC1L1, NPC2, NPEPPS, NPEPPSP1, NPHP1, NPHP3, NPHP3-AS1, NPHP4, NPHS1, NPIPB2, NPL, NPLOC4, NPM1, NPPB, NPR3, NPRL2, NPRL3, NPTN,
NPTXR, NPW, NQO1, NQO1-DT, NQO2, NQO2-AS1, NR1D1, NR1D2, NR1H2, NR1H3, NR2C1, NR2C2, NR2C2AP, NR2E1, NR2F2, NR2F6, NR3C1, NR3C2, NR4A1, NR4A2, NR4A3, NR6A1, NRARP, NRAS, NRAV,
NRBF2, NRBP1, NRBP2, NRCAM, NRDC, NRDE2, NRF1, NRG4, NRGN, NRIP1, NRIP3, NRIP3-DT, NRM, NRN1L, NRP2, NRROS, NRSN2, NRSN2-AS1, NRXN2, NSA2, NSD1, NSD2, NSD3, NSDHL, NSFL1C,
NSL1, NSMCE1, NSMCE1-DT, NSMCE2, NSMCE3, NSMCE4A, NSRP1, NSUN2, NSUN3, NSUN4, NSUN5, NSUN6, NSUN7, NT5C1A, NT5C2, NT5C3A, NT5DC1, NT5DC3, NT5M, NTAN1, NTAQ1, NTHL1, NTMT1, NTN3, NTNG1,
NTNG2, NTPCR, NTRK1, NUAK2, NUB1, NUBP1, NUBP2, NUBPL, NUCB1, NUCB1-AS1, NUCB2, NUCKS1, NUCLEOLIN, NUDC, NUDCD1, NUDCD2, NUDCD3, NUDT1, NUDT12, NUDT13, NUDT15, NUDT16, NUDT16-DT, NUDT16L1, NUDT16L2P,
NUDT18, NUDT2, NUDT3, NUDT4, NUDT5, NUDT6, NUDT7, NUDT8, NUDT9, NUF2, NUFIP1, NUFIP2, NUMA1, NUMBL, NUP107, NUP133, NUP153, NUP155, NUP160, NUP188, NUP205, NUP210, NUP210L, NUP214, NUP35,
NUP37, NUP42, NUP43, NUP50, NUP50-DT, NUP54, NUP58, NUP62, NUP62CL, NUP85, NUP88, NUP93, NUP93-DT, NUP98, NUS1, NUSAP1, NUTF2, NUTM1, NUTM2A-AS1, NUTM2B-AS1, NVL, NXF1, NXPE3, NXPH1, NXPH3,
NXT1, NXT2, NYAP1, OAF, OARD1, OAS3, OAT, OAZ1, OAZ2, OAZ3, OBI1, OBSCN-AS1, OBSL1, OCEL1, OCIAD1, OCLN, OCRL, ODAD1, ODAD3, ODAD4, ODC1, ODF2, ODR4, OFD1, OGA,
OGDHL, OGFOD2, OGFOD3, OGG1, OGT, OIP5, OIP5-AS1, OLA1, OLFM1, OLFM2, OLFML2B, OLMALINC, OMA1, ONECUT1, ONECUT2, OPA1, OPA3, OPLAH, OPN3, OPRL1, OPTN, OR52B4, ORAI1, ORAI2, ORAI3,
ORC1, ORC2, ORC3, ORC4, ORC5, ORC6, ORMDL1, ORMDL2, ORMDL3, OS9, OSBP, OSBP2, OSBPL11, OSBPL3, OSBPL5, OSBPL6, OSBPL7, OSBPL8, OSBPL9, OSCAR, OSER1, OSER1-DT, OSGEP, OSGEPL1, OSGEPL1-AS1,
OSGIN1, OSGIN2, OSMR, OSR2, OST4, OSTC, OSTF1, OSTM1, OTOP2, OTUD1, OTUD3, OTUD4, OTUD5, OTUD6B, OTUD6B-AS1, OTUD7A, OTUD7B, OTULIN, OTULIN-DT, OTULINL, OTX1, OVCA2, OVOL2, OVOS2P, OXA1L,
OXA1L-DT, OXCT1, OXLD1, OXNAD1, OXR1, OXSM, OXSR1, OXTR, P2RX4, P2RX6, P2RX7, P3H1, P3H3, P3H4, P4HA1, P4HA2, P4HA3, P4HB, PA2G4, PAAF1, PABIR1, PABIR2, PABIR3, PABPC1, PABPC1L,
PABPC4, PABPN1, PACRG, PACRGL, PACS1, PACS2, PACSIN1, PACSIN2, PACSIN3, PADI2, PAF1, PAFAH1B1, PAFAH1B2, PAFAH1B3, PAFAH2, PAGE5, PAGR1, PAICS, PAIP1, PAIP2, PAIP2B, PAK1, PAK1IP1, PAK2, PAK4,
PALB2, PALLD, PALM, PALMD, PALS1, PALS2, PAM, PAM16, PAN2, PAN3, PANK1, PANK2, PANK3, PANK4, PANX1, PANX2, PAOX, PAPOLA, PAPOLG, PAPSS1, PAQR3, PAQR4, PAQR8, PAQR9, PAQR9-AS1,
PARAIL, PARD3, PARD6A, PARD6B, PARG, PARGP1, PARK7, PARL, PARN, PARP1, PARP10, PARP12, PARP14, PARP16, PARP2, PARP3, PARP4, PARP6, PARPBP, PARS2, PASK, PATL1, PATL1-DT, PATL2, PATZ1,
PAWRP1, PAX6, PAX8, PAX8-AS1, PAXBP1, PAXBP1-AS1, PAXIP1, PAXIP1-DT, PBK, PBLD, PBRM1, PBX1, PBX2, PBX3, PBX4, PC, PCAT19, PCBD1, PCBD2, PCBP1, PCBP1-AS1, PCBP2, PCBP3, PCBP4, PCCA,
PCCB, PCDH10, PCDH10-DT, PCDH9, PCDHGA11, PCDHGB3, PCDHGC4, PCED1A, PCED1B, PCF11, PCGF1, PCGF2, PCGF3, PCGF3-AS1, PCGF5, PCGF6, PCID2, PCIF1, PCK1, PCK2, PCLAF, PCLO, PCM1, PCMT1, PCMTD2,
PCNA, PCNP, PCNT, PCNX1, PCNX3, PCNX4, PCNX4-DT, PCOLCE, PCOLCE-AS1, PCP4L1, PCSK1, PCSK4, PCSK6, PCSK7, PCSK9, PCTP, PCYOX1, PCYOX1L, PCYT1A, PCYT1B, PCYT2, PDAP1, PDCD10, PDCD11, PDCD2,
PDCD2L, PDCD4, PDCD5, PDCD6, PDCD6IP, PDCD6IPP2, PDCL, PDCL3, PDE1B, PDE2A, PDE4A, PDE4C, PDE4DIP, PDE4DIPP6, PDE6D, PDE7A, PDE7B-AS1, PDE8A, PDF, PDGFA, PDGFA-DT, PDGFD, PDGFRA, PDGFRB, PDHA1,
PDHB, PDHX, PDIA3, PDIA4, PDIA5, PDIA6, PDIK1L, PDK1, PDK2, PDK3, PDLIM1, PDLIM2, PDLIM5, PDLIM7, PDP1, PDP2, PDPK1, PDPR, PDPR2P, PDRG1, PDS5A, PDS5B, PDSS1, PDXDC1, PDXK,
PDXP, PDXP-DT, PDZD11, PDZD2, PDZD7, PDZD8, PDZD9, PEA15, PEAK1, PEAK3, PEBP4, PECR, PEDS1, PEDS1-UBE2V1, PEF1, PELI1, PELI3, PELO, PELO-AS1, PELP1, PELP1-DT, PER1, PER2, PER3, PERP,
PES1, PET100, PET117, PEX1, PEX10, PEX11B, PEX11G, PEX12, PEX13, PEX14, PEX16, PEX19, PEX2, PEX26, PEX3, PEX39, PEX6, PFAS, PFDN4, PFDN5, PFDN6, PFKFB2, PFKFB3, PFKFB3-AS1, PFKFB4,
PFKL, PFKM, PFKP, PFN1, PFN2, PFN4, PGAM1, PGAM5, PGAP1, PGAP2, PGAP3, PGAP4, PGAP6, PGBD1, PGBD2, PGBD4, PGBD5, PGC, PGD, PGGT1B, PGK1, PGK2, PGLS, PGLS-DT, PGM2,
PGM2L1, PGM3, PGP, PGPEP1, PGRMC1, PGRMC2, PGS1, PHACTR2, PHACTR4, PHAF1, PHAX, PHB1, PHB2, PHC1, PHC2, PHC3, PHETA1, PHF1, PHF10, PHF12, PHF14, PHF19, PHF20, PHF20L1, PHF21A,
PHF23, PHF3, PHF5A, PHF6, PHF7, PHF8, PHGDH, PHIP, PHKA1, PHKA2, PHKB, PHKG2, PHLDA1, PHLDA2, PHLDB1, PHLPP1, PHLPP2, PHOSPHO1, PHOSPHO2, PHPT1, PHRF1, PHTF1, PHTF2, PHYH, PHYHIP,
PHYKPL, PI16, PI4K2A, PI4K2B, PI4KA, PIAS1, PIAS2, PIAS3, PIAS4, PIBF1, PICALM, PICK1, PIDD1, PIERCE1, PIERCE2, PIEZO1, PIEZO2, PIF1, PIGA, PIGB, PIGBOS1, PIGC, PIGG, PIGH, PIGK,
PIGL, PIGM, PIGN, PIGP, PIGQ, PIGS, PIGT, PIGU, PIGV, PIGW, PIGX, PIGZ, PIH1D1, PIK3AP1, PIK3C2A, PIK3C2B, PIK3C3, PIK3CA, PIK3CA-DT, PIK3CB, PIK3IP1, PIK3R1, PIK3R2, PIK3R3, PIK3R4,
PIKFYVE, PIM1, PIM3, PIMREG, PIN1, PIN1-DT, PIN4, PINK1, PINX1, PIP4K2A, PIP4K2B, PIP4K2C, PIP4P1, PIP4P2, PIP5K1A, PIP5K1B, PIP5K1C, PIP5KL1, PIPOX, PIR, PISD, PITHD1, PITPNA, PITPNA-AS1, PITPNB,
PITPNC1, PITPNM1, PITX1, PITX2, PITX3, PIWIL4, PJA1, PJA2, PKD1, PKD1L2, PKD2, PKD2L2, PKDCC, PKIA, PKIB, PKIG, PKM, PKMYT1, PKN1, PKN2, PKN3, PKNOX1, PKP2, PKP3, PKP4,
PLA2G12A, PLA2G15, PLA2G4C, PLA2G4D, PLA2G4E-AS1, PLA2G6, PLAA, PLAAT1, PLAAT3, PLAG1, PLAGL1, PLAGL2, PLAU, PLAUR, PLB1, PLBD2, PLCB3, PLCD1, PLCD3, PLCG1, PLCH1, PLCL1, PLCXD1, PLCXD2, PLD2,
PLD3, PLD6, PLEC, PLEKHA1, PLEKHA3, PLEKHA4, PLEKHA5, PLEKHA8, PLEKHA8P1, PLEKHB2, PLEKHF1, PLEKHF2, PLEKHG2, PLEKHG3, PLEKHG4, PLEKHG5, PLEKHH1, PLEKHH2, PLEKHH3, PLEKHJ1, PLEKHM2, PLEKHM3, PLEKHN1, PLEKHO1, PLEKHO2,
PLGRKT, PLIN2, PLIN3, PLIN5, PLK1, PLK3, PLK4, PLLP, PLOD1, PLOD2, PLOD3, PLPBP, PLPP1, PLPP5, PLPP6, PLPP7, PLPPR2, PLRG1, PLS1, PLSCR1, PLSCR2, PLSCR3, PLTP, PLXDC1, PLXNA3,
PLXNB3, PLXNC1, PLXND1, PM20D2, PMAIP1, PMEL, PMEPA1, PMF1, PMF1-BGLAP, PML, PMM1, PMP22, PMPCA, PMS1, PMS2, PMS2P1, PMS2P3, PNISR, PNKD, PNKP, PNMA1, PNMT, PNN, PNO1, PNP,
PNPLA3, PNPLA4, PNPLA6, PNPLA7, PNPLA8, PNPO, PNPT1, PNRC1, PNRC1-DT, PNRC2, POC1A, POC1B-GALNT4, POC5, POFUT1, POFUT2, POFUT3, POFUT4, POGK, POGLUT1, POGLUT2, POGLUT3, POGZ, POLA1, POLA2, POLB,
POLD1, POLD2, POLD3, POLD4, POLDIP2, POLDIP3, POLE, POLE2, POLE3, POLE4, POLG, POLG-DT, POLG2, POLH, POLI, POLK, POLM, POLN, POLQ, POLR1A, POLR1B, POLR1C, POLR1E, POLR1F, POLR1G,
POLR1H, POLR1HASP, POLR2B, POLR2C, POLR2D, POLR2E, POLR2G, POLR2H, POLR2I, POLR2J, POLR2J3-UPK3BL2, POLR2J4, POLR2K, POLR2L, POLR2M, POLR3A, POLR3B, POLR3C, POLR3D, POLR3F, POLR3G, POLR3GL, POLR3H, POLR3K, POLRMT,
POM121, POM121C, POMGNT2, POMK, POMT2, PON2, POP1, POP4, POP5, POP7, POR, POT1, POTEA, POU2F1, POU2F2, POU3F1, POU3F2, POU4F1, POU5F1, POU6F1, PPA1, PPA2, PPAN, PPAN-P2RY11, PPARD,
PPARGC1B, PPAT, PPCDC, PPCS, PPDPF, PPEF1, PPFIA1, PPFIA3, PPFIA4, PPFIBP1, PPHLN1, PPIA, PPIB, PPID, PPIE, PPIF, PPIG, PPIH, PPIL1, PPIL2, PPIL3, PPIL4, PPIL6, PPIP5K2, PPM1A,
PPM1B, PPM1D, PPM1E, PPM1F, PPM1G, PPM1H, PPM1J, PPM1K, PPM1K-DT, PPM1L, PPM1N, PPME1, PPOX, PPP1CA, PPP1CB, PPP1CC, PPP1R10, PPP1R11, PPP1R12A, PPP1R12B, PPP1R12C, PPP1R13L, PPP1R14A, PPP1R14B, PPP1R14B-AS1,
PPP1R14C, PPP1R15A, PPP1R15B, PPP1R16A, PPP1R16B, PPP1R18, PPP1R1C, PPP1R2, PPP1R21, PPP1R35, PPP1R35-AS1, PPP1R37, PPP1R3B, PPP1R3D, PPP1R3E, PPP1R3F, PPP1R3G, PPP1R7, PPP1R8, PPP2CA, PPP2CB, PPP2R1A, PPP2R1B, PPP2R2A, PPP2R2D,
PPP2R3B, PPP2R3C, PPP2R5A, PPP2R5B, PPP2R5C, PPP2R5D, PPP2R5E, PPP3CB, PPP3CB-AS1, PPP3CC, PPP3R1, PPP4C, PPP4R1, PPP4R2, PPP4R3A, PPP4R3B, PPP4R3B-DT, PPP4R4, PPP5C, PPP5D1P, PPP6C, PPP6R1, PPP6R2, PPP6R3, PPRC1,
PPT1, PPTC7, PPWD1, PQBP1, PRADC1, PRAG1, PRAME, PRANCR, PRC1, PRCC, PRCP, PRDM1, PRDM11, PRDM15, PRDM16, PRDM2, PRDM5, PRDM9, PRDX1, PRDX2, PRDX3, PRDX4, PRDX5, PRDX6, PREB,
PRECSIT, PRELID1, PRELID2, PRELID3A, PRELID3B, PREP, PREPL, PREX1, PRH1, PRH1-PRR4, PRICKLE1, PRICKLE3, PRIM1, PRIM2, PRIMPOL, PRKAA1, PRKAB1, PRKAB2, PRKACA, PRKACB, PRKAG1, PRKAG2, PRKAR1A, PRKAR2A, PRKAR2A-AS1,
PRKAR2B, PRKCA, PRKCB, PRKCD, PRKCE, PRKCG, PRKCH, PRKCI, PRKCQ, PRKCQ-AS1, PRKCSH, PRKCZ, PRKD1, PRKD2, PRKD3, PRKD3-DT, PRKDC, PRKN, PRKRA, PRKRIP1, PRKX, PRMT1, PRMT2IP, PRMT3, PRMT5,
PRMT5-DT, PRMT6, PRMT7, PRMT9, PRNP, PROCA1, PRODHLP, PROKR1, PRORP, PRORSD1P, PROS1, PROSER1, PROSER2, PROSER2-AS1, PROSER3, PRP4K, PRPF18, PRPF19, PRPF3, PRPF31, PRPF38A, PRPF38B, PRPF39, PRPF39-DT, PRPF4,
PRPF40A, PRPF40B, PRPF6, PRPF8, PRPS1, PRPS2, PRPSAP1, PRPSAP2, PRR11, PRR12, PRR13, PRR14, PRR14L, PRR16, PRR19, PRR29, PRR3, PRR36, PRR4, PRR5, PRRC1, PRRC2A, PRRC2B, PRRC2C, PRRG2,
PRRT2, PRRT3, PRSS16, PRSS21, PRSS23, PRSS27, PRSS30P, PRSS41, PRTFDC1, PRUNE1, PRX, PRXL2B, PRXL2C, PSAP, PSAT1, PSCA, PSD2-AS1, PSD4, PSEN2, PSENEN, PSIP1, PSKH1, PSMA1, PSMA2, PSMA3,
PSMA3-AS1, PSMA4, PSMA5, PSMA6, PSMA7, PSMB1, PSMB10, PSMB3, PSMB4, PSMB5, PSMB6, PSMB7, PSMB9, PSMC1, PSMC2, PSMC3, PSMC3IP, PSMC4, PSMC5, PSMC6, PSMD1, PSMD10, PSMD11, PSMD12, PSMD13,
PSMD14, PSMD14-DT, PSMD2, PSMD3, PSMD4, PSMD5, PSMD6, PSMD7, PSMD7-DT, PSMD8, PSME1, PSME2, PSME3, PSME3IP1, PSME4, PSMF1, PSMG1, PSMG2, PSMG3, PSMG3-AS1, PSMG4, PSORS1C1, PSPC1, PSPH, PSRC1,
PSTK, PTAR1, PTBP1, PTBP2, PTBP3, PTCD1, PTCD2, PTCD3, PTCH1, PTCH2, PTDSS1, PTDSS2, PTEN, PTENP1, PTENP1-AS, PTER, PTGDS, PTGER3, PTGER4, PTGES2, PTGES2-DT, PTGES3, PTGES3L, PTGES3L-AARSD1, PTGFRN,
PTGIR, PTGR2, PTGR3, PTK2, PTK2B, PTK6, PTK7, PTMA, PTMS, PTN, PTOV1, PTOV1-AS1, PTP4A1, PTP4A2, PTPA, PTPDC1, PTPMT1, PTPN1, PTPN11, PTPN18, PTPN2, PTPN21, PTPN23, PTPN23-DT, PTPN4,
PTPN6, PTPN7, PTPN9, PTPRA, PTPRB, PTPRF, PTPRG, PTPRG-AS1, PTPRH, PTPRJ, PTPRM, PTPRN2, PTPRS, PTPRU, PTRH1, PTRH2, PTRHD1, PTS, PTTG1, PTTG1IP, PUDP, PUF60, PUM1, PUM2, PUM3,
PURA, PURB, PURG, PURPL, PUS1, PUS10, PUS3, PUS7, PUS7L, PUSL1, PVR, PVT1, PWP1, PWWP2A, PWWP3A, PXK, PXMP2, PXMP4, PXN, PXN-AS1, PXT1, PXYLP1, PYCARD, PYCR1, PYCR2,
PYCR3, PYGB, PYGO2, PYM1, PYROXD1, PYURF, QARS1, QDPR, QKI, QNG1, QPCTL, QRICH1, QRSL1, QSER1, QSOX1, QSOX2, QTGAL, QTMAN, QTRT1, QTRT2, R3HCC1, R3HCC1L, R3HDM1, R3HDM2, R3HDM2-DT,
RAB10, RAB11A, RAB11B, RAB11B-AS1, RAB11FIP2, RAB11FIP3, RAB11FIP4, RAB11FIP5, RAB12, RAB13, RAB14, RAB18, RAB1A, RAB1B, RAB20, RAB21, RAB23, RAB24, RAB26, RAB27A, RAB28, RAB29, RAB2A, RAB2B, RAB30,
RAB30-DT, RAB31, RAB32, RAB33B, RAB33B-AS1, RAB35, RAB35-AS1, RAB36, RAB37, RAB39A, RAB3A, RAB3B, RAB3D, RAB3GAP1, RAB3GAP2, RAB3IL1, RAB3IP, RAB3IP-DT, RAB40B, RAB40C, RAB4A, RAB4A-AS1, RAB4B, RAB5A, RAB5B,
RAB5C, RAB5IF, RAB6A, RAB7A, RAB8A, RAB8B, RAB9A, RABAC1, RABEP1, RABEP2, RABGAP1L, RABGAP1L-DT, RABGEF1, RABGGTA, RABGGTB, RABIF, RABL2A, RABL2B, RABL6, RAC1, RAC3, RACGAP1, RACK1, RAD1, RAD18,
RAD21, RAD21-AS1, RAD23A, RAD23B, RAD50, RAD51, RAD51-AS1, RAD51AP1, RAD51AP2, RAD51B, RAD51C, RAD51D, RAD52, RAD54B, RAD54L, RAD9A, RAD9B, RADIL, RAE1, RAET1K, RAF1, RAG1, RAI1, RAI14, RALB,
RALBP1, RALGAPA1, RALGAPA2, RALGAPB, RALGPS1, RALGPS2, RALY, RAMAC, RAN, RANBP1, RANBP2, RANBP3, RANBP3-DT, RANBP6, RANBP9, RANGAP1, RANGRF, RAP1B, RAP1GAP, RAP1GDS1, RAP2A, RAP2B, RAP2C, RAPGEF1, RAPGEF2,
RAPGEF6, RAPGEFL1, RAPH1, RARA, RARS1, RARS2, RASA1, RASA2, RASA3, RASAL1, RASAL2, RASAL2-AS1, RASD1, RASGEF1A, RASGEF1B, RASGEF1C, RASGRP1, RASGRP2, RASIP1, RASL10B, RASL11A, RASL11B, RASSF1, RASSF1-AS1, RASSF4,
RASSF5, RASSF7, RASSF8, RASSF8-AS1, RAVER1, RAVER2, RB1, RB1-DT, RB1CC1, RBAK, RBAK-RBAKDN, RBBP4, RBBP5, RBBP6, RBBP7, RBBP8, RBBP9, RBCK1, RBFA, RBFOX2, RBIS, RBKS, RBL1, RBL2, RBM10,
RBM11, RBM12, RBM12B-DT, RBM14, RBM14-RBM4, RBM15, RBM15-AS1, RBM15B, RBM17, RBM18, RBM19, RBM22, RBM23, RBM25, RBM26, RBM26-AS1, RBM27, RBM27-POU4F3, RBM28, RBM33, RBM33-DT, RBM34, RBM38, RBM39, RBM4,
RBM42, RBM43, RBM45, RBM47, RBM48, RBM4B, RBM5, RBM6, RBM7, RBM8A, RBMX, RBMX2, RBMXL1, RBPJ, RBPJL, RBSN, RBX1, RC3H2, RCAN1, RCAN3, RCBTB1, RCBTB2, RCC1, RCC2, RCCD1,
RCE1, RCL1, RCN1, RCN2, RCN3, RCOR1, RCOR3, RCSD1, RDH10, RDH10-AS1, RDH11, RDH13, RDH14, RDM1, RDM1P5, RDX, REC8, RECK, RECQL, RECQL4, RECQL5, REDIC1, REEP2, REEP3, REEP4,
REEP5, REEP6, REL, REL-DT, RELA, RELB, RELCH, RELL1, RELL2, RELN, RELT, RENBP, REPIN1, REPS1, REPS2, RER1, RERE, RESF1, RESP18, REST, RETREG2, RETREG3, RETSAT, REV1, REV3L,
REXO2, REXO4, REXO5, RF02164, RFC1, RFC2, RFC3, RFC4, RFC5, RFESD, RFFL, RFK, RFNG, RFT1, RFWD3, RFX1, RFX2, RFX3, RFX5, RFX5-AS1, RFX7, RFXANK, RFXAP, RGCC, RGL1,
RGL2, RGMA, RGMB, RGMB-AS1, RGP1, RGS10, RGS11, RGS12, RGS14, RGS16, RGS19, RGS2, RGS3, RGS5, RGS9, RHBDD1, RHBDD2, RHBDD3, RHBDF1, RHCE, RHEB, RHEBL1, RHNO1, RHOA, RHOB,
RHOBTB1, RHOBTB2, RHOBTB3, RHOC, RHOF, RHOG, RHOQ, RHOT1, RHOT2, RHOV, RHPN1, RHPN1-AS1, RHPN2, RIBC1, RIBC2, RIC1, RIC8A, RIC8B, RIDA, RIF1, RILP, RIMKLB, RIMOC1, RIMS3, RING1,
RINT1, RIOK1, RIOK2, RIOK3, RIOX2, RIPK1, RIPK2, RIPOR1, RIT1, RLF, RLIG1, RLIM, RMC1, RMDN1, RMDN2, RMDN3, RMI1, RMI2, RMND1, RMND5B, RMP24, RMP64, RN7SK, RN7SKP114, RN7SKP16,
RN7SKP168, RN7SKP175, RN7SL1, RN7SL160P, RN7SL211P, RN7SL290P, RN7SL346P, RN7SL443P, RN7SL521P, RN7SL525P, RN7SL688P, RN7SL736P, RN7SL774P, RN7SL793P, RN7SL812P, RN7SL832P, RNA5SP146, RNA5SP155, RNA5SP242, RNA5SP243, RNA5SP304, RNA5SP324, RNA5SP89, RNASE11, RNASE4,
RNASEH1, RNASEH1-DT, RNASEH2A, RNASEH2B, RNASEH2C, RNASET2, RND1, RND2, RNF103, RNF103-CHMP3, RNF11, RNF111, RNF113A, RNF114, RNF115, RNF121, RNF123, RNF126, RNF130, RNF138, RNF139, RNF139-DT, RNF14, RNF141, RNF144A,
RNF145, RNF146, RNF149, RNF152, RNF157, RNF157-AS1, RNF166, RNF167, RNF168, RNF169, RNF170, RNF181, RNF182, RNF185, RNF187, RNF19A, RNF19B, RNF2, RNF20, RNF207, RNF212, RNF213, RNF213-AS1, RNF214, RNF216,
RNF216P1, RNF217, RNF217-AS1, RNF220, RNF223, RNF227, RNF24, RNF25, RNF26, RNF31, RNF32, RNF32-DT, RNF34, RNF38, RNF4, RNF40, RNF41, RNF43, RNF44, RNF5, RNF8, RNFT1, RNFT1-DT, RNFT2, RNGTT,
RNH1, RNMT, RNPC3, RNPC3-DT, RNPEP, RNPS1, RNU1-1, RNU1-108P, RNU1-38P, RNU11, RNU12, RNU2-17P, RNU2-2, RNU2-37P, RNU2-4P, RNU4-1, RNU4-2, RNU4ATAC, RNU5B-1, RNU5D-1, RNU5E-4P, RNU5E-6P, RNU6-1, RNU6-1055P, RNU6-1219P,
RNU6-1276P, RNU6-169P, RNU6-2, RNU6-313P, RNU6-592P, RNU6-8, RNU6-9, RNU6-92P, RNU6ATAC, RNU7-27P, RNVU1-14, RNVU1-19, RNVU1-2, RNVU1-21, RNVU1-22, RNVU1-23, RNVU1-27, RNVU1-2A, RNVU1-3, RNVU1-31, RNVU1-4, RNVU1-6, RNVU1-7, RO60, ROBO3,
ROCK1, ROCK1P1, ROCK2, ROGDI, ROM1, ROPN1L, ROR2, RORA-AS1, RP2, RP9P, RPA1, RPA2, RPA3, RPAIN, RPAP1, RPAP2, RPAP3, RPE, RPF2, RPGR, RPGRIP1L, RPH3AL, RPIA, RPL10, RPL10A,
RPL11, RPL12, RPL13, RPL13A, RPL13P5, RPL14, RPL15, RPL17, RPL17-C18orf32, RPL17P41, RPL18, RPL18A, RPL19, RPL21, RPL22, RPL22L1, RPL23, RPL23A, RPL23AP5, RPL23AP7, RPL23AP79, RPL23AP82, RPL24, RPL26, RPL26L1,
RPL26L1-AS1, RPL27, RPL27A, RPL27P10, RPL28, RPL29, RPL3, RPL30, RPL31, RPL32, RPL32P27, RPL32P3, RPL34, RPL34-DT, RPL35, RPL35A, RPL35P5, RPL36, RPL36A, RPL36A-HNRNPH2, RPL36AL, RPL37, RPL37A, RPL37A-DT, RPL37P1,
RPL38, RPL39, RPL39L, RPL4, RPL41, RPL5, RPL6, RPL7, RPL7A, RPL7L1, RPL8, RPL8P5, RPL9, RPLP0, RPLP1, RPLP2, RPN1, RPN2, RPP14, RPP21, RPP25L, RPP30, RPP38, RPP38-DT, RPPH1,
RPRD1A, RPRD1B, RPRD2, RPS10, RPS10-NUDT3, RPS10P27, RPS11, RPS12, RPS13, RPS14, RPS15, RPS15A, RPS16, RPS17, RPS19, RPS19BP1, RPS2, RPS20, RPS20P28, RPS21, RPS21-DT, RPS23, RPS24, RPS25, RPS26,
RPS27, RPS27A, RPS28, RPS29, RPS3, RPS3A, RPS4X, RPS4XP16, RPS5, RPS6, RPS6KA1, RPS6KA3, RPS6KA4, RPS6KA5, RPS6KB1, RPS6KB2, RPS6KC1, RPS6KL1, RPS7, RPS8, RPS9, RPSA, RPSAP31, RPTOR, RPUSD1,
RPUSD2, RPUSD3, RPUSD4, RRAGA, RRAGB, RRAGC, RRAGC-DT, RRAS, RRAS2, RRBP1, RRM1, RRM2, RRM2B, RRN3, RRP1, RRP12, RRP15, RRP1B, RRP36, RRP7A, RRP7BP, RRP8, RRP9, RRS1, RRS1-DT,
RSAD1, RSAD2, RSBN1, RSF1, RSL1D1, RSL24D1, RSPH1, RSPH1-DT, RSPH14, RSPH3, RSPRY1, RSRC1, RSRC2, RSRP1, RSU1, RTBDN, RTBDN-AS1, RTCA, RTCB, RTEL1, RTEL1-TNFRSF6B, RTF1, RTF2, RTKN, RTKN2,
RTL10, RTL6, RTL8A, RTN2, RTN3, RTN4, RTN4IP1, RTN4R, RTN4RL1, RTRAF, RTTN, RUBCN, RUFY1, RUFY2, RUFY3, RUMY1, RUMY2, RUNDC1, RUNDC3A, RUNDC3B, RUNX1T1, RUNX2, RUNX3, RUSC1, RUSC2,
RUSF1, RUSF1-DT, RUVBL1, RUVBL1-AS1, RUVBL2, RWDD1, RWDD2A, RWDD2B, RWDD3, RWDD3-DT, RXFP3, RXRB, RXYLT1, RYK, RYR1, S100A11, S100A2, S100P, S100Z, S1PR2, S1PR3, S1PR5, SAAL1, SAC3D1, SACK1A,
SACK1D, SACK1F, SACK1G, SACK1H, SACM1L, SACS, SAE1, SAFB, SAFB2, SALL2, SAMD11, SAMD12, SAMD13, SAMD15, SAMD3, SAMD4A, SAMD4B, SAMD8, SAMHD1, SAMM50, SAMMSON, SAMTOR, SANBR, SAP130, SAP18,
SAP30, SAP30-DT, SAP30BP, SAP30L, SAP30L-AS1, SAPCD2, SAR1A, SAR1B, SARAF, SARM1, SARNP, SARS1, SARS2, SART1, SART3, SASS6, SAT1, SAT1-DT, SAT2, SATB2, SATL1, SAV1, SAXO1, SAXO2, SAXO3,
SAXO5, SAXO6, SAYSD1, SBDS, SBDSP1, SBF1, SBF2, SBK1, SBNO1, SBNO1-AS1, SBNO2, SC5D, SCAANT1, SCAF1, SCAF11, SCAF4, SCAF8, SCAI, SCAMP1, SCAMP1-AS1, SCAMP2, SCAMP3, SCAMP4, SCAMP5, SCAND1,
SCAND3, SCAP, SCAPER, SCARA3, SCARB2, SCARNA13, SCARNA16, SCARNA17, SCARNA2, SCD, SCFD1, SCFD2, SCG3, SCIRT, SCLT1, SCLY, SCMH1, SCMH1-DT, SCML1, SCML2, SCN4A, SCN4B, SCN5A, SCN8A, SCN9A,
SCNN1G, SCO1, SCO2, SCOC, SCP2, SCRIB, SCRN2, SCRN3, SCRT1, SCTR, SCYL1, SCYL2, SCYL3, SDAD1, SDAD1P1, SDC1, SDC4, SDCBP, SDCBP2-AS1, SDCCAG8, SDE2, SDF2, SDF2L1, SDF4, SDHA,
SDHAF1, SDHAF2, SDHAF3, SDHAP1, SDHAP2, SDHAP3, SDHAP4, SDHB, SDHC, SDHD, SDK1, SDR39U1, SDSL, SEC11A, SEC11C, SEC13, SEC14L1, SEC14L4, SEC14L5, SEC1P, SEC22A, SEC22B, SEC22C, SEC23A, SEC23A-AS1,
SEC23B, SEC23IP, SEC24A, SEC24B, SEC24B-AS1, SEC24C, SEC24D, SEC31A, SEC61A1, SEC61A2, SEC62, SEC63, SECISBP2, SECISBP2L, SEH1L, SEL1L, SEL1L2, SEL1L3, SELENBP1, SELENOF, SELENOH, SELENOI, SELENOK, SELENOM, SELENOO,
SELENOOLP, SELENOS, SELENOT, SELENOW, SEM1, SEMA3B, SEMA3C, SEMA3F, SEMA3G, SEMA4B, SEMA4C, SEMA4F, SEMA5B, SEMA6C, SEMA7A, SENP1, SENP2, SENP3, SENP5, SENP6, SENP7, SENP8, SEPHS1, SEPHS1P6, SEPTIN1,
SEPTIN10, SEPTIN11, SEPTIN12, SEPTIN2, SEPTIN4, SEPTIN4-AS1, SEPTIN5, SEPTIN7, SEPTIN7-DT, SEPTIN7P11, SEPTIN7P13, SEPTIN7P2, SEPTIN7P9, SEPTIN8, SEPTIN9, SERAC1, SERBP1, SERF2, SERGEF, SERHL, SERHL2, SERINC1, SERINC2, SERINC3, SERINC4,
SERINC5, SERP1, SERPINB1, SERPINB6, SERPINB8, SERPINB9, SERPINF1, SERPINF2, SERPINH1, SERPINI1, SERTAD2, SERTAD3, SERTAD3-AS1, SESN1, SESN2, SESN3, SESTD1, SET, SETD1A, SETD2, SETD3, SETD4, SETD5, SETD6, SETD9,
SETDB2, SETMAR, SETX, SEZ6, SEZ6L2, SF1, SF3A1, SF3A2, SF3A3, SF3B1, SF3B2, SF3B3, SF3B4, SF3B5, SFI1, SFPQ, SFR1, SFSWAP, SFT2D1, SFT2D2, SFT2D3, SFTA2, SFXN1, SFXN2, SFXN3,
SFXN4, SFXN5, SGF29, SGK1, SGK3, SGMS1, SGO1, SGO2, SGPL1, SGPP1, SGSM1, SGSM2, SGSM3, SGTA, SH2B1, SH2B2, SH2D1B, SH2D2A, SH2D3C, SH2D6, SH2D7, SH3BGR, SH3BGRL2, SH3BGRL3, SH3BP1
